familial partial lipodystrophy type 4
Xenopus tropicalis, Alliance of Genome Resources disease annotations

A familial partial lipodystrophy characterized by autosomal dominant inheritance of loss of subcutaneous adipose tissue primarily from the lower limbs, insulin-resistant diabetes mellitus, hypertriglyceridemia, and hypertension that has material basis in mutation in the PLIN1 gene on chromosome 15q26.

Identifier: DOID:0070205
Synonyms: familial partial lipodystrophy associated with PLIN1 mutations; FPLD4; PLIN1-RELATED CONDITION; PLIN1-related familial partial lipodystrophy; PLIN1-related FPLD
Parent terms: is a familial partial lipodystrophy; is a autosomal dominant disease
Evidence codes: IEA electronic annotation

Associated genes (1):
- plin1 (perilipin 1): implicated via orthology, IEA based on PLIN1 (Hsa)
